# thymocyte apoptotic process (GO:0070242)

Organism: Homo sapiens
Source: miEAA, GO Annotations indirect mature

microRNAs (7):
- hsa-miR-93-5p
- hsa-miR-133b
- hsa-miR-378a-3p
- hsa-miR-506-3p
- hsa-miR-200c-3p
- hsa-miR-148b-3p
- hsa-miR-1301-3p
